Organism: Gallus gallus
Source: Gene Ontology annotations
Aspect: biological process
Evidence codes: IEA electronic annotation

Genes annotated directly (2):
- CAMK1 (calcium/calmodulin dependent protein kinase I): involved in, IEA
- RAPGEF3 (Rap guanine nucleotide exchange factor 3): involved in, IEA

Further genes annotated to more specific terms (6):
RIPOR2, LOC107049991, ADAM9, DCSTAMP, A0A8V0XYT9, MYOD1

GO term: positive regulation of syncytium formation by plasma membrane fusion
Any process that increases the frequency, rate or extent of the formation of a syncytium, a mass of cytoplasm containing several nuclei enclosed within a single plasma membrane, by the fusion of the plasma membranes of two or more individual cells.
Identifier: GO:0060143
Parent terms: is a positive regulation of cellular component organization; is a regulation of syncytium formation by plasma membrane fusion
Regulates: positively regulates syncytium formation by cell-cell fusion
Child terms with annotated genes: positive regulation of macrophage fusion (2); positive regulation of myoblast fusion (4)
